cerebellar Purkinje cell layer morphogenesis
Macaca mulatta, Gene Ontology annotations

The process in which the anatomical structure of the cerebellar Purkinje cell layer is generated and organized. The Purkinje cell layer lies just underneath the molecular layer of the cerebellar cortex. It contains the neuronal cell bodies of the Purkinje cells that are arranged side by side in a single layer. Candelabrum interneurons are vertically oriented between the Purkinje cells. Purkinje neurons are inhibitory and provide the output of the cerebellar cortex through axons that project into the white matter. Extensive dendritic trees from the Purkinje cells extend upward in a single plane into the molecular layer where they synapse with parallel fibers of granule cells.

Identifier: GO:0021692
Parent terms: is a anatomical structure morphogenesis; part of cerebellar Purkinje cell layer development; part of cerebellar cortex morphogenesis
Child terms with annotated genes: cerebellar Purkinje cell layer structural organization (2); cerebellar Purkinje cell layer formation (3)
Aspect: biological process
Evidence codes: IEA electronic annotation

Genes annotated directly (1):
- COQ8B (coenzyme Q8B): involved in, IEA

Further genes annotated to more specific terms (5):
DLL1 FAIM2 FOXP2 KIF14 WHRN
